Relations of Homo sapiens ADIPOR2 in curated interaction databases, through Pathway Commons

ADIPOR2 interacts with ADIPOQ (HPRD) [PMID 12802337]; ALDH3A2 (BioGRID) [PMID 35993436]; ANXA2 (BioGRID) [PMID 35993436]; APPL1 (IntAct/BioGRID) [PMID 16622416]; APRT (BioGRID) [PMID 35993436]; ARG1 (BioGRID) [PMID 35993436]; ARL6IP5 (BioGRID) [PMID 35993436]; ASCL3 (BioGRID) [PMID 35993436]; ATP2A2 (BioGRID) [PMID 35993436]; AUP1 (BioGRID) [PMID 35993436]; BCAP31 (BioGRID) [PMID 35993436]; CCDC174 (BioGRID) [PMID 35993436]; CISD2 (BioGRID) [PMID 35993436]; CYB5R3 (BioGRID) [PMID 35993436]; CYP2S1 (BioGRID) [PMID 35993436]; CYP51A1 (BioGRID) [PMID 35993436]; DCAKD (BioGRID) [PMID 35993436]; DHCR24 (BioGRID) [PMID 35993436]; DNAJB12 (BioGRID) [PMID 35993436]; DUSP6 (BioGRID) [PMID 33961781]; EMC1 (BioGRID) [PMID 35993436]; EMD (BioGRID) [PMID 35993436]; EPHX1 (BioGRID) [PMID 35993436]; ERLIN2 (BioGRID) [PMID 35993436]; FAF2 (BioGRID) [PMID 35993436].
ADIPOR2 interacts with GGT7 (BioGRID) [PMID 35993436]; GHDC (BioGRID) [PMID 35993436]; GPX8 (BioGRID) [PMID 35993436]; GSDMA (BioGRID) [PMID 35993436]; HACD3 (BioGRID) [PMID 35993436]; HMOX2 (BioGRID) [PMID 35993436]; HNRNPH1 (BioGRID) [PMID 26760575]; HSP90AB1 (BioGRID) [PMID 35993436]; ILVBL (BioGRID) [PMID 35993436]; KPRP (BioGRID) [PMID 35993436]; LEMD3 (BioGRID) [PMID 35993436]; LPCAT1 (BioGRID) [PMID 35993436]; LSM1 (BIND) [PMID 15231747]; NCK1 (IntAct/BioGRID) [PMID 26186194, 28514442]; NCK2 (BioGRID) [PMID 33961781]; NEU2 (BioGRID) [PMID 33961781]; NSDHL (BioGRID) [PMID 35993436]; PDIA6 (BioGRID) [PMID 35993436]; PGRMC1 (BioGRID) [PMID 35993436]; PGRMC2 (BioGRID) [PMID 35993436]; POR (BioGRID) [PMID 35993436]; PSMC5 (BioGRID) [PMID 35993436]; RAB10 (BioGRID) [PMID 35993436]; RAB2A (BioGRID) [PMID 35993436]; RAB5C (BioGRID) [PMID 35993436].
ADIPOR2 interacts with RAB7A (BioGRID) [PMID 35993436]; RDH11 (BioGRID) [PMID 35993436]; RETSAT (BioGRID) [PMID 35993436]; RNF123 (BioGRID) [PMID 29676528]; RNF145 (BioGRID) [PMID 35993436]; RNF181 (IntAct/BioGRID) [PMID 26186194, 28514442, 33961781]; SBSN (BioGRID) [PMID 35993436]; SEC22B (BioGRID) [PMID 35993436]; SERPINB12 (BioGRID) [PMID 35993436]; SERPINB3 (BioGRID) [PMID 35993436]; SLC27A2 (BioGRID) [PMID 35993436]; SLC27A4 (BioGRID) [PMID 35993436]; SLC6A15 (BioGRID) [PMID 35993436]; SPTLC1 (BioGRID) [PMID 35993436]; STT3A (BioGRID) [PMID 35993436]; TCTN2 (IntAct/BioGRID) [PMID 26638075]; TCTN3 (IntAct/BioGRID) [PMID 26638075]; TGM3 (BioGRID) [PMID 35993436]; TMBIM6 (IntAct/BioGRID) [PMID 32296183]; TMEM109 (BioGRID) [PMID 35993436]; TMEM33 (BioGRID) [PMID 35993436]; TMX1 (BioGRID) [PMID 35993436]; UBAC2 (BioGRID) [PMID 35993436]; UBQLN1 (BioGRID) [PMID 35993436]; YWHAZ (BioGRID) [PMID 35993436].